congenital stationary night blindness
Rattus norvegicus, Alliance of Genome Resources disease annotations

A hereditary night blindness that is characterized by hemeralopia with a moderate loss of visual acuity and caused by defective photoreceptor-to-bipolar cell signaling with common ERG findings of reduced or absent b-waves and generally normal a-waves.

Identifier: DOID:0050534
Synonyms: congenital essential nyctalopia; congenital stationary night blindness, type 1; hemeralopia-myopia
Parent terms: is a physical disorder; is a myopia; is a hereditary night blindness
Child terms with annotated genes: Oguchi disease-1 (1); Oguchi disease-2 (1); congenital stationary night blindness 1G (1); congenital stationary night blindness autosomal dominant 3 (1); congenital stationary night blindness autosomal dominant 1 (1); congenital stationary night blindness autosomal dominant 2 (1); congenital stationary night blindness 1F (1); congenital stationary night blindness 1B (1); congenital stationary night blindness 1H (1); congenital stationary night blindness 1C (1); congenital stationary night blindness 1D (1); congenital stationary night blindness 1E (1); congenital stationary night blindness 1A (1); congenital stationary night blindness 2A (1)
Evidence codes: IAGP association of genotype and phenotype; IEA electronic annotation

Associated genes (6):
- Gucy2e (guanylate cyclase 2E): implicated via orthology, IEA based on GUCY2D (Hsa)
- Cabp4 (calcium binding protein 4): implicated via orthology, IEA based on CABP4 (Hsa)
- Cacna1f (calcium voltage-gated channel subunit alpha1 F): implicated, IAGP PMID:18246026; IAGP (Cacna1f <csnb>) PMID:18246026 | implicated via orthology, IEA based on CACNA1F (Hsa)
- Trpm1 (transient receptor potential cation channel, subfamily M, member 1): implicated via orthology, IEA based on TRPM1 (Hsa)
- Nyx (nyctalopin): implicated via orthology, IEA based on nyx (Dre)
- Trpv3 (transient receptor potential cation channel, subfamily V, member 3): implicated via orthology, IEA based on TRPV3 (Hsa)

Further genes annotated to more specific terms (10):
Gnat1, Gnb3, Gpr179, Grk1, Grm6, Lrit3, Pde6b, Rho, Sag, Slc24a1
